Organism: Homo sapiens
Source: miEAA, NPInter mature

microRNAs (18):
- hsa-miR-760
- hsa-miR-888-3p
- hsa-miR-381-3p
- hsa-miR-193b-3p
- hsa-miR-744-3p
- hsa-miR-1269a
- hsa-miR-574-3p
- hsa-miR-561-3p
- hsa-miR-3199
- hsa-miR-4253
- hsa-miR-1292-5p
- hsa-miR-3169
- hsa-miR-3140-3p
- hsa-miR-1228-3p
- hsa-miR-137-3p
- hsa-miR-644a
- hsa-miR-3116
- hsa-miR-652-3p

microRNA set: MXRA7
